Organism: Homo sapiens
Source: Harmonizome dataset PFOCR Pathway Figure Associations 2024
Set type: pathway
Association: protein-pathway associations extracted from figures in published literature
Measurement: association by literature curation

Genes (10):
CRK, CXCR4, ELK1, FYN, HRAS, JAK2, RAC1, RHO, STAT3, VAV1

Gene set: PMC2901320__F5
CXCR4 pathway is affected in CD34+ cells from CAD patients (Pathway Figure Optical Character Recognition, )
Study: PMC2901320
Link: https://pfocr.wikipathways.org/figures/PMC2901320__F5.html
